# TERF2IP

Organism: Homo sapiens
Source: Harmonizome dataset Pathway Commons Protein-Protein Interactions
Set type: interacting protein
Association: protein-protein associations from low-throughput or high-throughput protein-protein interaction data
Measurement: association by data aggregation

telomeric repeat binding factor 2, interacting protein. The gene encodes a protein that is part of a complex involved in telomere length regulation. Pseudogenes are present on chromosomes 5 and 22. [provided by RefSeq, Apr 2010] (NCBI Entrez Gene Database, 54386)

Genes (249):
ACD, ADA, AIMP2, AK1, AKR1A1, AKR1B10, AKR7A3, AKT1, ANXA5, ANXA8, AP2B1, AP3M1, APEX1, ARID1A, ARID2, ARPP21, ATP5MK, ATP5PO, BABAM1, BAG5, BANP, BCL7B, BRCA1, BRD7, BTAF1,
C1orf174, C9orf78, CABIN1, CALML3, CDK2, CHEK1, CHMP2B, CHRAC1, CKAP5, CLOCK, COTL1, CPNE2, CPNE3, CRK, CRYBB1, CRYGS, CTBP1, CTCF, DBNL, DCAF10, DDX23, DDX24, DDX39A, DDX39B, DHX38,
DNAAF10, DNMT3A, DNTTIP1, DPP3, EHMT1, EHMT2, EME1, ENAH, EPAS1, EPS8L1, ERCC1, ERCC4, ESRRA, FABP2, FLNA, GAGE5, GAMT, GID8, GNMT, GPKOW, GTF2I, H1-1, H2AC13, H2AX, H4C6,
HAAO, HAGH, HDAC1, HDAC2, HMGB1, HMGB2, HMGB3, HMGN3, HMGN4, HNF4A, HNRNPK, HPF1, HSPA1B, HSPA4, IDO1, IL1RN, INO80E, KPNA1, LANCL2, LGALSL, LRRC1, MAGOHB, MBD2, MCM2, MCPH1,
MDC1, MDH1, MDM2, MIDEAS, MPG, MRE11, MRTO4, MSH2, MSH3, MT1X, MT3, MTA3, MTCL3, MUS81, NAIF1, NASP, NAV3, NBN, NFATC2, NFIA, NFIC, NGEF, NMD3, NOL3, NOP53,
NR2F1, NR2F2, NR2F6, NRF1, NUDT14, NUDT18, NUMA1, NUP155, NUP188, NUP50, NXNL1, OCM2, OGFR, ORC2, PABIR1, PACSIN2, PACSIN3, PAFAH1B3, PANK4, PARP1, PARP2, PCNA, PCNP, PCP4, PEA15,
PGAM5, PGLS, PGM1, PKNOX1, PLK1, PML, PNMA2, PNMT, POLD1, POLE2, POT1, PPM1G, PPP1R10, PPP1R2, PPP2R5E, PPP6R3, PRDM16, PRDX6, PRX, PSMB4, PTMA, RABIF, RAD50, RAD51, RAN,
RASSF5, RBBP9, RECQL4, RGMA, RIF1, RPAP1, RPP25, S100A8, S100P, SAP130, SBDS, SCLY, SCRN2, SEH1L, SET, SIN3B, SLC25A1, SLC25A13, SLX1B, SLX4, SLX4IP, SMARCB1, SMARCC2, SMARCE1, SNCG,
SP1, SP100, SP3, SRPX, STN1, SUMO2, TALDO1, TBC1D10A, TBCA, TERF1, TERF2, TEX10, TFAP4, TFCP2, TFCP2L1, THYN1, TINF2, TIPRL, TMSB10, TMSB4Y, TOPBP1, TOR1AIP1, TSPYL1, TSSC4, TTF2,
TWF2, UBC, UBP1, UCHL1, UHRF2, USF2, VARS1, VGLL4, VRK1, WDR5, WIPI2, WIZ, XPO1, XRCC5, XRCC6, YEATS2, ZBTB7A, ZBTB7B, ZHX3, ZNF146, ZNF335, ZNF414, ZNF462, ZZZ3

Link: http://www.ncbi.nlm.nih.gov/gene/54386
